Phenotype: renal glomerulus lipidosis
Species: Mus musculus
Database: Mouse Genome Informatics, Mammalian Phenotype annotations of single-gene genotypes
Description: presence of lipid deposits and/or lipid-laden foam cells in the renal glomerular tufts
Identifier: MP:0011561
Synonyms: kidney glomerular lipidosis; kidney glomerulus lipidosis; renal glomerular lipidosis
Parent terms: is a abnormal renal glomerulus morphology

Genes whose perturbation gives this phenotype (3):
- Apoe (apolipoprotein E): Apoe<tm1Unc>/Apoe<tm1Unc> PMID:12177238
- Nos3 (nitric oxide synthase 3, endothelial cell): Nos3<tm1Unc>/Nos3<tm1Unc> PMID:17200185
- Pycr2 (pyrroline-5-carboxylate reductase family, member 2): Pycr2<m1J>/Pycr2<m1J> PMID:33734376
